# GOBP_SNRNA_TRANSCRIPTION_BY_RNA_POLYMERASE_II

Organism: Mus musculus
Source: MSigDB 2026.2.Mm, GO biological process

snRNA transcription by RNA polymerase II

Members (13):
Snapc5, Ice2, Ell3, Ice1, Ell, Myod1, Larp7, Snapc1, Ell2, Zc3h8, Snapc3, Snapc4, Mepce

Exact source: GO:0042795
